# plasma membrane bounded cell projection organization

Organism: Xenopus tropicalis
Source: Gene Ontology annotations
Aspect: biological process
Further genes annotated only to more specific terms: 579
Evidence codes: IEA electronic annotation

A process that is carried out at the cellular level which results in the assembly, arrangement of constituent parts, or disassembly of a plasma membrane bounded prolongation or process extending from a cell, e.g. a cilium or axon.

Genes annotated directly: acts upstream of or within, IEA (4):
celsr2, fat4, lama5, notch1

Identifier: GO:0120036
Parent terms: is a cell projection organization
Child terms with annotated genes: neuron projection development (312); ruffle organization (1); microvillus organization (3); cilium organization (254); lamellipodium organization (10); neuron projection organization (4); plasma membrane bounded cell projection assembly (248)
